Organism: Homo sapiens
Source: Harmonizome dataset PFOCR Pathway Figure Associations 2024
Set type: pathway
Association: protein-pathway associations extracted from figures in published literature
Measurement: association by literature curation

Genes (22):
AXL, CDH1, CTNNB1, DLL1, DLL3, DLL4, EGF, GLI1, GLI2, JAG1, JAG2, KLF8, SMAD2, SMAD3, SMAD4, SMO, SNAI2, SNAI3, TGFBR1, TWIST1, TWIST2, ZEB1

Set: PMC3218933__F3
Embryonic pathway signaling leads to induction of epithelial-to-mesenchymal transition (Pathway Figure Optical Character Recognition, )
Study: PMC3218933
Link: https://pfocr.wikipathways.org/figures/PMC3218933__F3.html
